# nucleobase-containing compound kinase activity

Organism: Homo sapiens
Source: Harmonizome dataset GO Molecular Function Annotations 2025
Set type: molecular function
Association: gene-molecular function associations from curated gene annotations
Measurement: association by literature curation

Catalysis of the transfer of a phosphate group, usually from ATP or GTP, to a nucleobase, nucleoside, nucleotide or polynucleotide substrate. (Gene Ontology, GO_0019205)

Genes (21):
NME3, AK7, AK9, NME1, CMPK1, NOL9, DTYMK, NT5C2, AK4, TK2, AK8, COLEC12, AK6, AK1, AK5, AK3, NME4, NME6, NME2, NME7, CMPK2

Link: http://amigo.geneontology.org/amigo/term/GO:0019205
